Organism: Homo sapiens
Source: MSigDB 2026.2.Hs, GO biological process

Members (14):
- ABCG1 (ATP binding cassette subfamily G member 1)
- AGT (angiotensinogen)
- AGTR1 (angiotensin II receptor type 1)
- APOA2 (apolipoprotein A2)
- APOB (apolipoprotein B)
- APOE (apolipoprotein E)
- CETP (cholesteryl ester transfer protein)
- LIPC (lipase C, hepatic type)
- MPO (myeloperoxidase)
- PLA2G10 (phospholipase A2 group X)
- PLA2G2A (phospholipase A2 group IIA)
- PLA2G3 (phospholipase A2 group III)
- PLA2G5 (phospholipase A2 group V)
- PLA2G7 (phospholipase A2 group VII)

Gene list: GOBP_LOW_DENSITY_LIPOPROTEIN_PARTICLE_REMODELING
low-density lipoprotein particle remodeling
Exact source: GO:0034374
